microRNA set: regulation of stem cell differentiation (GO:2000736)
Species: Homo sapiens
Database: miEAA, GO Annotations indirect mature

microRNAs (591):
hsa-let-7a-3p hsa-let-7b-3p hsa-let-7b-5p hsa-let-7c-5p hsa-let-7e-5p hsa-let-7f-1-3p hsa-let-7f-5p hsa-miR-1-3p hsa-miR-103a-3p hsa-miR-106a-5p hsa-miR-106b-5p hsa-miR-10a-5p hsa-miR-1183 hsa-miR-1184 hsa-miR-1193 hsa-miR-1199-5p hsa-miR-1202 hsa-miR-1205 hsa-miR-1224-3p hsa-miR-1226-3p hsa-miR-1226-5p hsa-miR-1227-5p hsa-miR-1228-3p hsa-miR-1229-3p hsa-miR-1234-3p
hsa-miR-1237-3p hsa-miR-124-3p hsa-miR-1248 hsa-miR-1249-5p hsa-miR-1255a hsa-miR-1255b-2-3p hsa-miR-1255b-5p hsa-miR-125a-3p hsa-miR-125b-2-3p hsa-miR-125b-5p hsa-miR-1260a hsa-miR-1260b hsa-miR-1262 hsa-miR-1267 hsa-miR-1273h-5p hsa-miR-1275 hsa-miR-1276 hsa-miR-128-1-5p hsa-miR-128-2-5p hsa-miR-128-3p hsa-miR-1284 hsa-miR-1288-5p hsa-miR-129-5p hsa-miR-1295b-5p hsa-miR-1296-5p
hsa-miR-1297 hsa-miR-1304-3p hsa-miR-1305 hsa-miR-1322 hsa-miR-1323 hsa-miR-133a-5p hsa-miR-1343-3p hsa-miR-140-3p hsa-miR-141-5p hsa-miR-143-3p hsa-miR-145-5p hsa-miR-1468-3p hsa-miR-146a-5p hsa-miR-1470 hsa-miR-147b-3p hsa-miR-148b-3p hsa-miR-149-5p hsa-miR-150-5p hsa-miR-153-3p hsa-miR-153-5p hsa-miR-15a-5p hsa-miR-15b-5p hsa-miR-16-5p hsa-miR-17-3p hsa-miR-17-5p
hsa-miR-181a-5p hsa-miR-186-3p hsa-miR-186-5p hsa-miR-188-3p hsa-miR-18a-3p hsa-miR-18a-5p hsa-miR-18b-5p hsa-miR-1908-5p hsa-miR-190a-3p hsa-miR-1912-3p hsa-miR-1913 hsa-miR-1914-3p hsa-miR-1914-5p hsa-miR-1915-3p hsa-miR-193b-3p hsa-miR-195-5p hsa-miR-197-3p hsa-miR-19a-3p hsa-miR-19b-3p hsa-miR-203b-3p hsa-miR-204-3p hsa-miR-204-5p hsa-miR-205-3p hsa-miR-205-5p hsa-miR-20a-5p
hsa-miR-20b-5p hsa-miR-21-5p hsa-miR-210-5p hsa-miR-211-3p hsa-miR-211-5p hsa-miR-2114-3p hsa-miR-2116-3p hsa-miR-2116-5p hsa-miR-216a-3p hsa-miR-216a-5p hsa-miR-22-3p hsa-miR-22-5p hsa-miR-221-3p hsa-miR-221-5p hsa-miR-222-3p hsa-miR-2276-5p hsa-miR-23a-5p hsa-miR-23b-5p hsa-miR-24-3p hsa-miR-25-3p hsa-miR-2681-3p hsa-miR-26a-5p hsa-miR-26b-5p hsa-miR-296-3p hsa-miR-29a-5p
hsa-miR-29b-2-5p hsa-miR-300 hsa-miR-302a-3p hsa-miR-302b-3p hsa-miR-302b-5p hsa-miR-302c-3p hsa-miR-302d-3p hsa-miR-302d-5p hsa-miR-302e hsa-miR-3065-5p hsa-miR-30a-3p hsa-miR-30a-5p hsa-miR-30b-3p hsa-miR-30b-5p hsa-miR-30c-1-3p hsa-miR-30c-2-3p hsa-miR-30c-5p hsa-miR-30d-3p hsa-miR-30e-3p hsa-miR-3119 hsa-miR-3120-3p hsa-miR-3120-5p hsa-miR-3122 hsa-miR-3124-3p hsa-miR-3129-3p
hsa-miR-3140-3p hsa-miR-3141 hsa-miR-3148 hsa-miR-3151-5p hsa-miR-3152-5p hsa-miR-3153 hsa-miR-3154 hsa-miR-3156-3p hsa-miR-3157-3p hsa-miR-3158-3p hsa-miR-3158-5p hsa-miR-3162-3p hsa-miR-3173-3p hsa-miR-3179 hsa-miR-3180 hsa-miR-3180-3p hsa-miR-3184-5p hsa-miR-3187-3p hsa-miR-3191-5p hsa-miR-3194-3p hsa-miR-3196 hsa-miR-32-5p hsa-miR-323a-5p hsa-miR-324-3p hsa-miR-324-5p
hsa-miR-329-3p hsa-miR-329-5p hsa-miR-330-3p hsa-miR-331-3p hsa-miR-335-3p hsa-miR-335-5p hsa-miR-337-3p hsa-miR-338-5p hsa-miR-339-5p hsa-miR-33a-3p hsa-miR-342-3p hsa-miR-346 hsa-miR-34a-5p hsa-miR-3529-3p hsa-miR-361-3p hsa-miR-3611 hsa-miR-3612 hsa-miR-3616-3p hsa-miR-362-3p hsa-miR-363-3p hsa-miR-365a-3p hsa-miR-3663-5p hsa-miR-3665 hsa-miR-3667-3p hsa-miR-367-3p
hsa-miR-367-5p hsa-miR-3672 hsa-miR-3680-3p hsa-miR-3681-3p hsa-miR-3686 hsa-miR-3689a-3p hsa-miR-3689b-3p hsa-miR-3689c hsa-miR-3689d hsa-miR-3692-3p hsa-miR-370-5p hsa-miR-372-3p hsa-miR-373-3p hsa-miR-378a-5p hsa-miR-381-3p hsa-miR-383-3p hsa-miR-3908 hsa-miR-3913-5p hsa-miR-3915 hsa-miR-3924 hsa-miR-3925-3p hsa-miR-3928-3p hsa-miR-3934-3p hsa-miR-3934-5p hsa-miR-3936
hsa-miR-3941 hsa-miR-3942-5p hsa-miR-3972 hsa-miR-409-3p hsa-miR-410-3p hsa-miR-421 hsa-miR-423-3p hsa-miR-423-5p hsa-miR-424-5p hsa-miR-4252 hsa-miR-4255 hsa-miR-4261 hsa-miR-4271 hsa-miR-4278 hsa-miR-4282 hsa-miR-4284 hsa-miR-4287 hsa-miR-4288 hsa-miR-429 hsa-miR-4293 hsa-miR-4294 hsa-miR-4304 hsa-miR-4305 hsa-miR-4307 hsa-miR-431-5p
hsa-miR-4311 hsa-miR-4328 hsa-miR-4421 hsa-miR-4422 hsa-miR-4423-5p hsa-miR-4435 hsa-miR-4436b-5p hsa-miR-4438 hsa-miR-4443 hsa-miR-4446-3p hsa-miR-4446-5p hsa-miR-4447 hsa-miR-4455 hsa-miR-4463 hsa-miR-4465 hsa-miR-4466 hsa-miR-4468 hsa-miR-4469 hsa-miR-4471 hsa-miR-4472 hsa-miR-4476 hsa-miR-448 hsa-miR-4481 hsa-miR-4499 hsa-miR-449a
hsa-miR-449b-5p hsa-miR-4504 hsa-miR-450a-1-3p hsa-miR-450b-5p hsa-miR-4510 hsa-miR-451b hsa-miR-4525 hsa-miR-4528 hsa-miR-4533 hsa-miR-455-3p hsa-miR-4635 hsa-miR-4639-3p hsa-miR-4640-5p hsa-miR-4646-5p hsa-miR-4648 hsa-miR-466 hsa-miR-4665-3p hsa-miR-4665-5p hsa-miR-4666a-3p hsa-miR-4667-3p hsa-miR-4668-5p hsa-miR-4670-3p hsa-miR-4672 hsa-miR-4675 hsa-miR-4680-5p
hsa-miR-4681 hsa-miR-4685-3p hsa-miR-4687-5p hsa-miR-4688 hsa-miR-4701-3p hsa-miR-4701-5p hsa-miR-4703-5p hsa-miR-4706 hsa-miR-4708-5p hsa-miR-4710 hsa-miR-4713-5p hsa-miR-4719 hsa-miR-4721 hsa-miR-4723-5p hsa-miR-4724-5p hsa-miR-4725-3p hsa-miR-4726-3p hsa-miR-4726-5p hsa-miR-4729 hsa-miR-4731-3p hsa-miR-4731-5p hsa-miR-4735-3p hsa-miR-4741 hsa-miR-4742-3p hsa-miR-4745-5p
hsa-miR-4746-3p hsa-miR-4749-3p hsa-miR-4749-5p hsa-miR-4753-3p hsa-miR-4755-3p hsa-miR-4755-5p hsa-miR-4760-3p hsa-miR-4766-3p hsa-miR-4768-5p hsa-miR-4770 hsa-miR-4772-3p hsa-miR-4774-5p hsa-miR-4777-5p hsa-miR-4778-5p hsa-miR-4779 hsa-miR-4787-5p hsa-miR-4789-3p hsa-miR-4789-5p hsa-miR-4793-3p hsa-miR-4801 hsa-miR-4802-5p hsa-miR-483-3p hsa-miR-484 hsa-miR-486-3p hsa-miR-491-3p
hsa-miR-491-5p hsa-miR-495-3p hsa-miR-496 hsa-miR-497-3p hsa-miR-497-5p hsa-miR-4999-3p hsa-miR-499b-5p hsa-miR-5001-3p hsa-miR-5006-3p hsa-miR-5006-5p hsa-miR-500a-5p hsa-miR-5010-5p hsa-miR-5011-5p hsa-miR-505-3p hsa-miR-505-5p hsa-miR-507 hsa-miR-508-5p hsa-miR-5088-5p hsa-miR-5089-5p hsa-miR-5092 hsa-miR-512-3p hsa-miR-513b-5p hsa-miR-5187-5p hsa-miR-5189-3p hsa-miR-518d-5p
hsa-miR-518e-5p hsa-miR-518f-5p hsa-miR-5194 hsa-miR-519a-5p hsa-miR-519b-5p hsa-miR-519c-5p hsa-miR-519d-3p hsa-miR-520a-3p hsa-miR-520b-3p hsa-miR-520c-3p hsa-miR-520c-5p hsa-miR-520d-3p hsa-miR-520d-5p hsa-miR-520e-3p hsa-miR-520g-3p hsa-miR-520h hsa-miR-522-5p hsa-miR-523-5p hsa-miR-524-5p hsa-miR-526a-5p hsa-miR-526b-3p hsa-miR-532-3p hsa-miR-543 hsa-miR-548a-3p hsa-miR-548aa
hsa-miR-548aj-5p hsa-miR-548an hsa-miR-548ap-3p hsa-miR-548as-3p hsa-miR-548at-3p hsa-miR-548aw hsa-miR-548ay-3p hsa-miR-548c-3p hsa-miR-548e-5p hsa-miR-548f-5p hsa-miR-548g-3p hsa-miR-548g-5p hsa-miR-548s hsa-miR-548t-3p hsa-miR-548x-5p hsa-miR-557 hsa-miR-5583-5p hsa-miR-5586-3p hsa-miR-5589-5p hsa-miR-559 hsa-miR-5681a hsa-miR-5681b hsa-miR-5691 hsa-miR-5693 hsa-miR-5696
hsa-miR-5698 hsa-miR-5699-3p hsa-miR-570-3p hsa-miR-574-5p hsa-miR-579-3p hsa-miR-583 hsa-miR-588 hsa-miR-589-3p hsa-miR-590-3p hsa-miR-603 hsa-miR-6069 hsa-miR-6075 hsa-miR-6088 hsa-miR-609 hsa-miR-6124 hsa-miR-6127 hsa-miR-6129 hsa-miR-6130 hsa-miR-6131 hsa-miR-6133 hsa-miR-6134 hsa-miR-615-3p hsa-miR-619-5p hsa-miR-625-5p hsa-miR-632
hsa-miR-640 hsa-miR-642a-5p hsa-miR-650 hsa-miR-6501-5p hsa-miR-6502-3p hsa-miR-6504-3p hsa-miR-6506-5p hsa-miR-6509-3p hsa-miR-6512-3p hsa-miR-6513-5p hsa-miR-652-3p hsa-miR-657 hsa-miR-659-3p hsa-miR-661 hsa-miR-663a hsa-miR-664b-3p hsa-miR-671-5p hsa-miR-6720-5p hsa-miR-6722-5p hsa-miR-6728-3p hsa-miR-6730-5p hsa-miR-6731-5p hsa-miR-6733-5p hsa-miR-6734-3p hsa-miR-6734-5p
hsa-miR-6736-3p hsa-miR-6736-5p hsa-miR-6738-5p hsa-miR-6739-5p hsa-miR-6742-3p hsa-miR-6743-5p hsa-miR-6746-3p hsa-miR-6748-3p hsa-miR-675-5p hsa-miR-6751-3p hsa-miR-6753-5p hsa-miR-6758-3p hsa-miR-6759-3p hsa-miR-6762-5p hsa-miR-6764-5p hsa-miR-6767-3p hsa-miR-6772-5p hsa-miR-6776-5p hsa-miR-6778-3p hsa-miR-6779-5p hsa-miR-6780a-5p hsa-miR-6780b-5p hsa-miR-6781-5p hsa-miR-6782-5p hsa-miR-6783-3p
hsa-miR-6783-5p hsa-miR-6787-3p hsa-miR-6787-5p hsa-miR-6788-5p hsa-miR-6789-5p hsa-miR-6791-3p hsa-miR-6792-3p hsa-miR-6795-3p hsa-miR-6797-5p hsa-miR-6799-5p hsa-miR-6801-5p hsa-miR-6805-3p hsa-miR-6809-3p hsa-miR-6811-3p hsa-miR-6816-5p hsa-miR-6817-3p hsa-miR-6823-3p hsa-miR-6824-5p hsa-miR-6825-5p hsa-miR-6826-3p hsa-miR-6827-5p hsa-miR-6829-3p hsa-miR-6832-3p hsa-miR-6833-3p hsa-miR-6836-3p
hsa-miR-6838-5p hsa-miR-6840-3p hsa-miR-6841-3p hsa-miR-6845-3p hsa-miR-6845-5p hsa-miR-6849-3p hsa-miR-6851-5p hsa-miR-6864-3p hsa-miR-6864-5p hsa-miR-6865-3p hsa-miR-6867-5p hsa-miR-6868-3p hsa-miR-6870-5p hsa-miR-6873-3p hsa-miR-6876-5p hsa-miR-6877-5p hsa-miR-6878-5p hsa-miR-6880-5p hsa-miR-6886-3p hsa-miR-6887-3p hsa-miR-6890-3p hsa-miR-6891-5p hsa-miR-6892-3p hsa-miR-7-5p hsa-miR-7106-5p
hsa-miR-7107-5p hsa-miR-7109-3p hsa-miR-7110-3p hsa-miR-7111-5p hsa-miR-7151-3p hsa-miR-7151-5p hsa-miR-7158-3p hsa-miR-744-3p hsa-miR-744-5p hsa-miR-7515 hsa-miR-764 hsa-miR-765 hsa-miR-766-3p hsa-miR-766-5p hsa-miR-767-3p hsa-miR-7703 hsa-miR-7847-3p hsa-miR-7977 hsa-miR-8055 hsa-miR-8059 hsa-miR-8062 hsa-miR-8066 hsa-miR-8070 hsa-miR-8085 hsa-miR-8485
hsa-miR-873-3p hsa-miR-874-3p hsa-miR-875-3p hsa-miR-877-3p hsa-miR-887-5p hsa-miR-9-5p hsa-miR-924 hsa-miR-92a-2-5p hsa-miR-92a-3p hsa-miR-92b-3p hsa-miR-92b-5p hsa-miR-93-5p hsa-miR-938 hsa-miR-96-5p hsa-miR-98-3p hsa-miR-98-5p
